# Malonic aciduria

Organism: Homo sapiens
Source: Orphanet rare diseases and associated genes

Malonic aciduria is a metabolic disorder caused by deficiency of malonyl-CoA decarboxylase (MCD).

Associated genes (1):
- MLYCD (malonyl-CoA decarboxylase): disease-causing germline mutation(s), PMID:24613099

Identifier: ORPHA:943
Parent terms: is a Metabolic disease due to other fatty acid oxidation disorder; is a Neurometabolic disease
